Transcription factor: KLF9 (KLF transcription factor 9)
Species: Homo sapiens
Database: ChEA3 tissue library, prostate
Content: genes co-expressed with the factor in samples of this tissue

Co-expressed genes (300):
SYNPO2, IL1R1, AASS, GPRASP1, NHSL2, PREX2, ZFP36, MPDZ, SCN7A, CRISPLD2, RHOB, SLC2A3, LPP, KLF2, RBM47, PALLD, SORBS2, RORA, PDE5A, EGR3, PPP1R12B, ZNF331, DMD, PDZRN3, SETBP1,
EGR1, MYLK, SYTL4, GPM6B, SYNE1, ITGA1, GLB1L3, PER2, SLC8A1, PLCL1, FBXO32, CFLAR, TACC1, TNS1, ZBTB20, CPED1, ABCA8, ARID1B, PARM1, COL14A1, CCN2, STAT3, ZNF532, DMXL1, MYOCD,
BLTP1, DUSP1, REV3L, FILIP1L, HLF, SMARCA2, CD93, APOLD1, PIEZO2, NR4A3, AFF1, RREB1, BNC2, BTG2, ZNF483, SORBS1, CARINH, HOOK3, ARHGAP10, ATXN1, GPRIN3, FOSB, AC009060.1, FOSL2, AC073333.1,
MECP2, PARD3B, LSAMP, IGF1, CREBRF, GREB1, PBX1, GK5, LRRTM2, RUFY3, TNRC6B, CALD1, ANKH, ELF2, ANKRD44, MEIS1, SMAD4, GARRE1, RASGEF1B, FOXO1, BCAS1, CSRNP1, AFF4, MAML2, TET2,
CHRDL1, CGNL1, MYH11, TCF4, RNF180, EGR2, ZEB2, TACC2, PER1, DDX17, PCCA, RP11-437B10.1, AOPEP, SPRY1, PCSK7, CSRP1, VMP1, SERINC5, KIF13B, REL, HIPK3, ABCA5, ARMCX4, AKNA, SMG6,
PTGIS, SLC22A23, COL4A3, FAM107A, N4BP2L2, SECISBP2, KMT2C, SPDYE16, ETF1P2, ZMAT1, FAM135A, KLK4, RBMS3, CCDC125, MAGI2, WDFY3, ZNF589, CHD9, ADAMTS4, RP11-315D13.1, CRY2, TLR4, TSHZ3, AHI1, TMPRSS2,
SCAF8, SHROOM4, NT5DC3, NR4A1, LRIG1, ZNF277, UTRN, DPY19L3, SLC25A27, SOCS2, INSR, NKD1, CSPG4P12, SHPRH, SPARCL1, COL4A4, ATXN7, GTF2IRD2, MMP19, PHACTR2, PJA2, NPIPB4, SOCS3, ZNF562, CDKL5,
GALNT17, RP11-188C12.2, UBN2, SATB1, TIMP3, STAG3, MRTFB, MBD5, FAM120B, BCL2, TC2N, PTCH1, PHC3, KDM5D, SLMAP, RP11-274B21.1, CREB3L2, GTF2IRD2B, HELB, OPHN1, AL136097.1, PARP11, RP11-631M6.3, TPM1, SLC22A5,
TSC22D3, TSHZ2, MAPK10, ATXN3, AMZ2P2, MIDEAS, FAT4, BOC, HIC1, NKTR, PCDH10, GOLGB1, XBP1, IL6ST, ALPK1, ABAT, MXRA5, LDLRAD4, PDGFRA, TMEM220, KANSL1L, ABCA6, TRANK1, STON1, LAMA4,
PAPPA, LONRF2, ZHX2, FOS, SMG1P1, ITGA9, ZNF655, ZNF841, ZNF417, RP11-9J18.1, ZNF875, VPS13C, MPV17L, RAB27A, ADAM28, ACOT11, SULF1, CLN5, TSSC2, VSTM4, HLA-DQA1, ATP6V0A1, PCMTD1, INO80D, ANGPT1,
RGPD6, ITPR2, MAGI1, FGF13, FAM241A, CA5B, TAB3, GAS1, WTIP, LATS1, ITIH5, RUNX1T1, AAK1, RGPD5, ACSS3, SMG1, S1PR3, ATF3, GRK3, SPDYA, AUTS2, UTY, ZNF83, STARD9, ZBTB16,
CD302, ANKRD36, KALRN, PLEKHA5, TP53INP2, NOPCHAP1, GCC2, KLK2, RFX3, SPATA31G1, CNN1, BAZ2B, SMAD2, DLC1, GPR183, PGR, ATP9B, PLA2R1, TSC22D1, ZNF280D, RGPD8, ADCY2, CHD2, SLA, FARP1
